Compound: Derenofylline
Species: Homo sapiens
Database: Probes & Drugs

Targets (4):
- ADORA2B (adenosine A2b receptor): biochemical pActivity 5.4
- ADORA3 (adenosine A3 receptor): biochemical pActivity 6.7
- ADORA2A (adenosine A2a receptor): biochemical pActivity 6.4
- ADORA1 (adenosine A1 receptor): antagonist; biochemical pActivity 9.0; drug target
